negative regulation of protein K48-linked deubiquitination
Canis lupus familiaris, Gene Ontology annotations

Any process that stops, prevents or reduces the frequency, rate or extent of protein K48-linked deubiquitination.

Identifier: GO:1903094
Synonyms: down regulation of protein K48-linked deubiquitination; down-regulation of protein K48-linked deubiquitination; downregulation of protein K48-linked deubiquitination
Parent terms: is a negative regulation of protein deubiquitination; is a regulation of protein K48-linked deubiquitination
Regulates: negatively regulates protein K48-linked deubiquitination
Aspect: biological process
Evidence codes: IEA electronic annotation

Genes annotated directly (1):
- UBXN1 (UBX domain protein 1): involved in, IEA
